# PMC2754444 F5

Organism: Homo sapiens
Source: Enrichr library PFOCR Pathways 2023
Set type: genes read from a pathway figure of a published paper
Resource: https://pfocr.wikipathways.org/

Genes (9):
CBL, CD3D, CRKL, GRB2, IL2, SHC1, SRC, WAS, ZAP70

Study: PMC2754444
